GO0016505 apoptotic protease activator activity
Homo sapiens, miEAA, miRWalk GO mature

microRNAs (5):
hsa-miR-375-3p, hsa-miR-330-3p, hsa-miR-210-3p, hsa-miR-124-3p, hsa-miR-598-3p
